HIP1
Homo sapiens, Harmonizome dataset NURSA Protein-Protein Interactions

huntingtin interacting protein 1. The product of this gene is a membrane-associated protein that functions in clathrin-mediated endocytosis and protein trafficking within the cell. The encoded protein binds to the huntingtin protein in the brain; this interaction is lost in Huntington's disease. Alternative splicing results in multiple transcript variants. [provided by RefSeq, Jul 2013] (NCBI Entrez Gene Database, 3092)

Link: http://www.ncbi.nlm.nih.gov/gene/3092
Set type: interacting protein
Association: protein-protein associations by co-occurrence of proteins in complexes recovered using IP-MS
Measurement: protein complex by immuno-precipitation followed by mass spectrometry

Genes (1):
- HIP1R (huntingtin interacting protein 1 related)
